Adenoameloblastoma
Homo sapiens, Enrichr library Rare Diseases AutoRIF Gene Lists

Set type: genes associated with a disease
Resource: https://amp.pharm.mssm.edu/geneshot/

Genes (20):
SRM MARS1 NAGA BMPR2 BMP2 POR BMP4 KIT BCL2L1 MARCO IDE KRAS BIRC5 ADM MDM2 SRI PCNA MKI67 HGF BAX
